Organism: Gallus gallus
Source: Gene Ontology annotations
Aspect: cellular component
Evidence codes: IBA biological aspect of ancestor; IEA electronic annotation

Genes annotated directly (1):
- CDC40 (cell division cycle 40): part of, IEA; IBA

Genes annotated directly: part of, IBA (11):
A0A8V0YUS2, BCAS2, EIF4A3, FRG1BP, HNRNPA1, LSM3, PHF5A, PPIL2, PPIL3, RAB33A, SNRPD3

Genes annotated directly: part of, IBA; IEA (23):
- PRPF6 (pre-mRNA processing factor 6)
- LOC121108097 (probable ATP-dependent RNA helicase DDX23)
- PPIL1 (peptidylprolyl isomerase like 1)
- PNN (pinin, desmosome associated protein)
- CWC15 (CWC15 spliceosome associated protein homolog)
- SF3B1 (splicing factor 3b subunit 1)
- AQR (aquarius intron-binding spliceosomal factor)
- SNRPD2 (small nuclear ribonucleoprotein D2 polypeptide)
- SF3A1 (splicing factor 3a subunit 1)
- PPIE (peptidylprolyl isomerase E)
- SNRPN (small nuclear ribonucleoprotein polypeptide N)
- PLRG1 (pleiotropic regulator 1)
- DHX8 (DEAH-box helicase 8)
- CWC22 (CWC22 spliceosome associated protein homolog)
- SNRNP40 (small nuclear ribonucleoprotein U5 subunit 40)
- ISY1 (ISY1 splicing factor homolog)
- ZCCHC8 (zinc finger CCHC-type containing 8)
- SNRPGP15 (small nuclear ribonucleoprotein polypeptide G pseudogene 15)
- HNRNPA3 (heterogeneous nuclear ribonucleoprotein A3)
- SNRPF (small nuclear ribonucleoprotein polypeptide F)
- DGCR14 (DiGeorge syndrome critical region gene 14)
- SF3A2 (splicing factor 3a subunit 2)
- SYF2 (SYF2 pre-mRNA splicing factor)

Genes annotated directly: part of, IEA (23):
CACTIN, CRNKL1, DDX41, DDX5, EFTUD2, GPATCH1, HNRNPM, HNRNPU, PPWD1, PRPF19, PRPF4B, RBM22, SF3B3, SKIV2L2, SLU7, SNRNP200, SNRPA1, SNRPB2, SNW1, SRRM1, SRSF1, TFIP11, U2AF1

Further genes annotated to more specific terms (11):
SNIP1 SF3B5 CASC3 FAM32A SF3B4 BUD13 SCNM1 PRKRIP1 BUD31 SNRPE SF3B6

GO term: catalytic step 2 spliceosome
A spliceosomal complex that contains three snRNPs, including U5, bound to a splicing intermediate in which the first catalytic cleavage of the 5' splice site has occurred. The precise subunit composition differs significantly from that of the catalytic step 1, or activated, spliceosome, and includes many proteins in addition to those found in the associated snRNPs.
Identifier: GO:0071013
Parent terms: is a spliceosomal complex; is a catalytic complex
Child terms with annotated genes: U2-type catalytic step 2 spliceosome (30); U12-type catalytic step 2 spliceosome (24)
